17115125-SuppTable3
Homo sapiens, Harmonizome dataset GeneSigDB Published Gene Signatures

Study: PMID:17115125
Link: http://genesigdb.org/genesigdb/signaturedetail.jsp?signatureId=17115125-SuppTable3
Set type: PubMedID
Association: gene-PubMedID associations by PubMedID of publication reporting gene signature
Measurement: association by data aggregation

Genes (22):
- CYP1B1 (cytochrome P450 family 1 subfamily B member 1)
- CBR1 (carbonyl reductase 1)
- AKR1B10 (aldo-keto reductase family 1 member B10)
- AKR1C3 (aldo-keto reductase family 1 member C3)
- CX3CL1 (C-X3-C motif chemokine ligand 1)
- ALDH3A1 (aldehyde dehydrogenase 3 family member A1)
- CYP4F11 (cytochrome P450 family 4 subfamily F member 11)
- ADH7 (alcohol dehydrogenase 7 (class IV), mu or sigma polypeptide)
- PIR (pirin)
- FGFR2 (fibroblast growth factor receptor 2)
- IDS (iduronate 2-sulfatase)
- IFNAR2 (interferon alpha and beta receptor subunit 2)
- CYP1A1 (cytochrome P450 family 1 subfamily A member 1)
- GPX2 (glutathione peroxidase 2)
- GADD45B (growth arrest and DNA damage inducible beta)
- ANGPT1 (angiopoietin 1)
- NQO1 (NAD(P)H quinone dehydrogenase 1)
- SERPINB4 (serpin family B member 4)
- CXCL3 (C-X-C motif chemokine ligand 3)
- HGD (homogentisate 1,2-dioxygenase)
- UCHL1 (ubiquitin C-terminal hydrolase L1)
- CXCL8 (C-X-C motif chemokine ligand 8)
